Organism: Rattus norvegicus
Source: Alliance of Genome Resources disease annotations
Evidence codes: IEA electronic annotation

Associated genes (12):
- Abcd1 (ATP binding cassette subfamily D member 1): implicated via orthology, IEA based on ABCD1 (Hsa); IEA based on ABCD1 (Hsa), Abcd1 (Dme), Abcd1 (Mmu), PXA1 (Sce), PXA2 (Sce
- Abcd2 (ATP binding cassette subfamily D member 2): implicated via orthology, IEA based on Abcd1 (Dme), PXA1 (Sce), PXA2 (Sce), pmp-4 (Cel)
- Abcd3 (ATP binding cassette subfamily D member 3): implicated via orthology, IEA based on PXA1 (Sce)
- Acsbg1 (acyl-CoA synthetase bubblegum family member 1): implicated via orthology, IEA based on Acsbg1 (Mmu), bgm (Dme), hll (Dme) | marker via orthology, IEA based on ACSBG1 (Hsa)
- Acsbg2 (acyl-CoA synthetase bubblegum family member 2): implicated via orthology, IEA based on bgm (Dme)
- Acsbg3 (acyl-CoA synthetase bubblegum family member 3): implicated via orthology, IEA based on bgm (Dme), hll (Dme)
- Elovl1 (ELOVL fatty acid elongase 1): implicated via orthology, IEA based on Elovl7 (Dme)
- Elovl7 (ELOVL fatty acid elongase 7): implicated via orthology, IEA based on Elovl7 (Dme)
- Mmp10 (matrix metallopeptidase 10): marker via orthology, IEA based on MMP10 (Hsa)
- Mmp2 (matrix metallopeptidase 2): marker via orthology, IEA based on MMP2 (Hsa)
- Mmp9 (matrix metallopeptidase 9): marker via orthology, IEA based on MMP9 (Hsa)
- Timp1 (TIMP metallopeptidase inhibitor 1): marker via orthology, IEA based on TIMP1 (Hsa)

Further genes annotated to more specific terms (2):
Acox1, Pex5

Disease: adrenoleukodystrophy
A leukodystrophy that disrupts the breakdown of very-long-chain fatty acids resulting in progressive brain damage, failure of the adrenal glands and eventually death.
Identifier: DOID:10588
Synonyms: Addison disease and cerebral sclerosis; ALD; ALD (adrenoleukodystrophy); Bronze Schilder disease; diffuse sclerosis; Encephalitis periaxialis concentrica
Parent terms: is a X-linked recessive disease; is a leukodystrophy; is a Metabolic Brain Diseases, Inborn; is a X-Linked Intellectual Developmental Disorders; is a Adrenal Insufficiency; is a peroxisomal disease
Child terms with annotated genes: peroxisomal acyl-CoA oxidase deficiency (1); peroxisome biogenesis disorder 2B (1)
